SLC35C2
Homo sapiens, miEAA, miRTarBase mature

microRNAs (89):
- hsa-miR-5001-5p
- hsa-miR-6130
- hsa-miR-3153
- hsa-miR-1275
- hsa-miR-4525
- hsa-miR-4290
- hsa-miR-302b-3p
- hsa-miR-765
- hsa-miR-520a-3p
- hsa-miR-4472
- hsa-miR-4510
- hsa-miR-373-3p
- hsa-miR-302e
- hsa-miR-520c-3p
- hsa-miR-4422
- hsa-miR-6756-5p
- hsa-miR-940
- hsa-miR-6827-5p
- hsa-miR-4667-3p
- hsa-miR-4498
- hsa-miR-1293
- hsa-miR-6829-5p
- hsa-miR-302c-3p
- hsa-miR-5584-5p
- hsa-miR-6808-5p
- hsa-miR-1587
- hsa-miR-6127
- hsa-miR-4687-5p
- hsa-miR-302a-3p
- hsa-miR-4645-5p
- hsa-miR-636
- hsa-miR-4763-3p
- hsa-miR-762
- hsa-miR-4755-3p
- hsa-miR-372-3p
- hsa-miR-4675
- hsa-miR-3620-5p
- hsa-miR-4665-5p
- hsa-miR-6745
- hsa-miR-6873-5p
- hsa-miR-6870-5p
- hsa-miR-4492
- hsa-miR-5787
- hsa-miR-205-3p
- hsa-miR-4483
- hsa-miR-218-5p
- hsa-miR-651-3p
- hsa-miR-4514
- hsa-miR-520d-3p
- hsa-miR-6776-5p
- hsa-miR-4741
- hsa-miR-323a-3p
- hsa-miR-625-5p
- hsa-miR-3150b-3p
- hsa-miR-892a
- hsa-miR-6893-5p
- hsa-miR-92a-2-5p
- hsa-miR-4656
- hsa-miR-3613-3p
- hsa-miR-548e-5p
- hsa-miR-7109-5p
- hsa-miR-519b-3p
- hsa-miR-5010-5p
- hsa-miR-520e-3p
- hsa-miR-520b-3p
- hsa-miR-4505
- hsa-miR-4447
- hsa-miR-4784
- hsa-miR-302d-3p
- hsa-miR-6825-5p
- hsa-miR-7106-5p
- hsa-miR-4692
- hsa-miR-519c-3p
- hsa-miR-4428
- hsa-miR-7111-5p
- hsa-miR-6766-5p
- hsa-miR-5698
- hsa-miR-1233-3p
- hsa-miR-6129
- hsa-miR-6739-5p
- hsa-miR-363-5p
- hsa-miR-4673
- hsa-miR-6133
- hsa-miR-4723-5p
- hsa-miR-6733-5p
- hsa-miR-4668-5p
- hsa-miR-5589-5p
- hsa-miR-519a-3p
- hsa-miR-1207-5p
